# GO0048169 regulation of long term neuronal synaptic plasticity

Organism: Mus musculus
Source: miEAA, miRWalk GO mature

microRNAs (36):
mmu-miR-190a-5p mmu-miR-136-5p mmu-miR-206-3p mmu-miR-758-3p mmu-miR-541-5p mmu-miR-103-3p mmu-miR-495-3p mmu-miR-128-3p mmu-miR-24-3p mmu-miR-149-5p mmu-let-7d-5p mmu-miR-451a mmu-miR-301b-3p mmu-miR-223-3p mmu-miR-124-3p mmu-miR-9-5p mmu-miR-30a-5p mmu-miR-425-5p mmu-miR-181a-5p mmu-miR-340-5p mmu-miR-297a-5p mmu-miR-381-3p mmu-miR-34b-5p mmu-miR-7b-5p mmu-miR-324-3p
mmu-miR-122-5p mmu-miR-137-3p mmu-miR-362-5p mmu-miR-30e-5p mmu-miR-17-5p mmu-miR-19b-3p mmu-miR-30d-5p mmu-let-7b-5p mmu-miR-7578 mmu-miR-15a-5p mmu-miR-26a-5p
